Organism: Homo sapiens
Source: Harmonizome dataset GeneRIF Biological Term Annotations
Set type: biological term
Association: gene-biological term associations from literature-supported statements describing functions of genes
Measurement: association by literature curation

Genes (1217):
RAB11B MT1G TSC22D3 HGF NOTCH1 STK11 IDI1 KLK3 SPTBN1 PRKCG FLT1 PGR LMO2 ISCU NFYA HAMP SPHK2 SOD1 SLC2A1 PDCD2 HSD11B2 UBE2I SLC12A5 ATP2A3 CD44
RARRES2 PRKCZ PLP1 PTX3 ORM2 RELA MSRB3 PLA2G2F IRAK4 RIPK1 DUX4 ICAM1 ATP1A3 ROBO3 PAEP NR3C1 LAMC3 RHD PFN2 BIRC5 SCNN1A BAX COL6A3 CFH ERN2
ABCG2 COIL CHKB NR0B2 SRD5A2 ECE1 GRM7 ST8SIA2 SFTPA1 KCNQ4 SV2A TGFBR2 ENAH PITX2 GCNT2 PPP3CC PIK3CA CACNA1G DMBT1 PKM IKZF1 MT1X SCARB1 AKR1C2 NCOR1
MFGE8 SUMO3 ITGA2B SLC12A7 DTNA ELANE CAV2 SAR1B PAX5 TFPI SIM2 FOXM1 WNK1 ARR3 TCOF1 NRP1 ITGB3BP CTNND1 NFKB1 MYC PDGFA FLT3 AQP4 ESRRB DTNBP1
VAMP7 RGS9 SRC CACNA1C SLC12A4 CDKN2A SMOX TRPC4 ECSCR NFAT5 MST1R DCN NFIC WNT3A HNRNPA1 MYBPC3 TRIM5 TBC1D24 CRBN S1PR1 PARN ANXA2 CD4 APOC3 HK1
CTSD ACP5 RTN3 MT3 ZNF318 LIF ACVR1B IL6R HNRNPD CASP8 BOK CDR2 RASGRF1 FOXP1 PPP1CC PDCD2L WNK3 MAP2 FGFR2 SNAI2 SHC1 TGFB2 PAPSS2 CEACAM5 CHRNA7
TXLNB PRKD3 GHR MYOD1 CUL1 CDS2 NFU1 EDEM1 CCKBR IGF2 FAS CEBPE GAD1 PHF19 GP1BA RARB ANGPT2 ITGA7 PDCD4 ADAMTS4 TF TAP2 SCD5 SS18 HSPB6
UGT2B7 SLC11A2 CD46 IL1RN DGCR8 F8 ARMS2 ST2 MCM2 MAPK9 POU5F1 EDAR HESX1 LOXL4 ZC3H14 CSNK2A2 MAPK12 CD40LG ERC2 SRD5A1 RYR1 ADCY3 TTN SIAH2 PIK3CB
CRB3 SGK3 ALPL TOP2B KCNA5 SLC2A11 ENPP2 RAMP3 SLC7A5 DPYSL3 MDM2 PLA2G1B SNCA P2RX7 WT1 KCNMB1 H1-2 HIF1A MICAL1 CAMK2D GTF2I EXO1 ORM1 TXLNA HNF1A
BMP1 FN1 APOE FMR1 MYH14 SPAST HLA-C COMT UCHL1 CYP2S1 APOBEC3A PLCB1 GAS2L1 CTLA4 CAB39 S100A7A VCAN P2RX4 DPP4 PSAT1 DUOX1 EIF5A2 CADM1 PCYT2 LHX3
ATP1A1 OGG1 ADORA2B ANK1 DLC1 DSG1 NCOA6 SLC9A1 GJB1 HUWE1 DFFA HLA-G FBXW7 APOA1 CEBPD RAB6B IFNAR2 VLDLR MIR424 CLEC4M ARG1 ZBTB49 TRPC6 TNFRSF1B FOXO1
PDE4D CAMK2B CYP2C9 EGLN1 PKD2 CRHR1 AR SEPTIN7 SAA1 BRAF ORAI1 UNC45A GP9 UGT1A10 LRP1 PRG2 CAPN3 RPS6KB1 PDK2 FGF2 SLC1A2 ZDHHC17 PRNP GHRHR NRXN3
PIP5K1C LAMA3 NET1 KLK4 KCNE1 ARFGAP1 IGHA1 BRCA1 CAV1 EWSR1 BMX ERBB2 TCF4 TOP3B DRD2 C4A PAQR5 ZNF224 LMNA ADIPOQ APC TJP1 NCK2 HMGCS1 GPR17
ETS1 TXLNG PKN1 TGIF1 PECAM1 NRG2 PRKCA FGFR1 ATM SERPINB4 TARDBP HCN2 MAP2K2 SRSF5 APOC1 MACROH2A1 PLD1 FSTL3 TRPC2 VIM PKHD1 HSD3B1 H1-1 RBMY1A1 ILF3
CARD14 MIR142 KLHL3 PYCARD BCL2L1 NEO1 NMT1 PAPSS1 IL17A CCNE1 NTRK3 ORAI2 LPA GKN1 PPP1CA MSTN SELENOP SLC8A3 PTPN6 PPARA SAR1A MYLK CEACAM1 U2AF1 SREBF1
HRAS EPM2A YWHAG LDHB CERKL RCAN3 NOS1 ZNF317 MMP2 CRK CACNA1H BOLL TSHR STXBP1 MYO5A KDM1A SORCS1 YWHAH KIF1B DNMT3B PROM1 ERC1 HNRNPL PPP1CB NOX5
NCK1 CCNL2 ACAN MICA BPIFA2 KITLG TGS1 MT2A COL18A1 CD2AP SLC9A2 NRF1 SLC25A2 UXT STK39 CD40 CREBZF BAG1 PIM1 MDFIC KCNJ1 KCNJ4 BARD1 DYNLRB1 PI4KB
APAF1 SLC9A4 BCO1 KCNIP3 NUMB GFRA2 IDH1 LAMA1 TGFB3 DDR1 ADPRS ADCY1 ANXA3 CERT1 ACOT7 MYH4 MYH10 DMD GSK3A MX1 PFKFB2 RASGRP4 NR1I3 LILRB2 ACE
RAC1 GFAP TUBB4A PRKACB G6PD BID ATP6V0A4 TRIM41 PRPH ACSL6 GRHL3 CREM NR1H4 SLC2A9 PLCD1 MMP11 IL17RD CLDN10 PLA2G6 PIK3CD ALOX15 KIR2DS1 HJV WNT5A SLC12A3
CAV3 TERT ERBB4 TIAL1 SEC24A NTRK2 PDE3A RXRA ITPR1 CRMP1 SNAI1 MAP2K1 ADAMTS5 SFPQ TP73 ANK3 GK NECAB3 IMPDH1 CD33 PLCB2 LAMA5 IGF1 GSTT1 EPOR
HSD17B10 PEG10 IL13RA2 GTPBP3 TOP2A CDY1 PIP5K1A SOD2 MARCKS CASP2 MAP1LC3A RDM1 CYP2C19 AGER VDR PAX3 SRF SLC17A6 HMGCS2 DROSHA KCNMA1 SP100 UGT1A7 XBP1 PCSK1
G3BP2 CD1C APLN CSF1 PTPRC CBX1 LAMC1 PCNA G3BP1 MEF2A PRKCH SULT1E1 SPINT2 RBFOX2 PKN3 GHRL SENP7 UGT1A9 ZFPM1 TCIRG1 BCL2L11 CD1E MEFV CDC25C STXBP2
DMP1 SLC7A6 SECISBP2 DGKZ AKR1C1 EIF4G2 EPB41L3 KCNN4 AGAP2 CFLAR DYSF CEBPB WRN PRSS3 NR1H3 CHRNA5 XIAP NCS1 CASP7 GTF2IRD2 TGFBR1 ACSL5 CDKN2B PRKCQ PPP2R2B
SLC17A7 LGALS8 GH1 SELE BDNF ITGB3 NOS3 CDKN1A CXCL14 DSCAM DKC1 FOXO3 NOX4 CD226 FST DGKB RAMP2 NFATC1 TAF4 MYOCD ACTN4 SRSF9 TMOD3 CD83 PDGFRA
ROBO2 ESRP1 KMT5C GSTP1 SLC12A6 ASIP KCNC1 TPM3 EPB41 ITPKB TNNT1 CORO1C ITPKC DLG1 GLRA1 SFTPC SCN10A SERPINA1 LDHA ARHGAP36 CFTR PPARD NEB LRRK2 SELPLG
CD244 TPM1 KMT5B POU2F3 DGKE NRL ALPI FCGR2B CSNK1E CSPP1 CSNK2A1 CYFIP1 WASF2 THRA CAST NRG1 ALOX15B GRK4 HRH3 SNRNP70 CYP2D6 ZC3HAV1 DNAJA1 SRA1 STIM2
ADAM33 DNAJA3 SULT1A3 WASF1 HDAC1 ING1 NOS2 FCGR2A SYNPO MAP3K20 GRID2IP SLC25A15 P2RY1 ATP2A2 LEP CABYR ANO1 TAC1 H1-3 LAMC2 ERN1 MAPKAP1 KCNQ1 STRADA KIR2DL1
CD1B GLI1 PIK3CG MAPT BRMS1 GLS BST2 VIPR1 CDC7 OSR1 PPP3CA CDK2 SPHK1 AKNA TKT SYNE2 PRLR IKZF3 UGT2B15 CRKL SEPTIN9 CEBPA ACVR1C CD55 SLC24A2
KCNIP2 MYH9 IL1A PTGS2 CXCR5 CD38 BGN FFAR4 ROCK2 USP25 H1-5 PTCH1 TLE3 BCAN TH EIF4A1 NIPBL TBXA2R CAMK4 SLC38A2 PIDD1 DRD3 CBX5 NHS SLC25A25
AKT1 RIC3 BIRC7 STAT5A TFAP2A SLC25A23 PDE5A BSG OPRM1 DDAH2 DUOX2 KCNJ12 SELP MDM4 COLGALT1 SV2C ZBTB33 SP3 SLBP CGB3 MAPK13 SCD PRKCB RCHY1 FADS1
SLC25A14 USP28 RBL2 PGF ATF3 NIN IGF1R P2RY12 PCOLCE MYH1 ATAD3A ATP6V0A1 CAMK2A UGT1A PPP1R12A TGM2 SCNN1D PTGER3 HLA-DQA1 SFN MCPH1 UBE4B SCN9A MAPK11 DYRK1A
SYNPO2 PPARG CD86 DNTT SUN1 EDA PRKN TUBB LEPR PPARGC1A A4GALT CYP1A2 NTRK1 COCH ZNF415 KCNH2 TNNT2 IL17F ADCY4 ATG13 NME8 IL17RC PDLIM7 CAMK2G PKN2
TNC TCF7L2 APBA2 ST3GAL5 DDC CNP THRB RAET1G SARM1 SLC12A1 ATP5MC1 PTGS1 TLR9 CA5A EDA2R SRSF3 LAPTM4B DGKH MYH2 PTGIS IL18R1 SLC1A1 GNB3 TP53 NQO1
MELTF NTSR1 CXCL8 MAPK3 SRPK1 RAB15 TGFB1 MT1A GJA1 UGT1A8 CA5B NCAM1 IRAK1 HCN1 TUBB6 SUMO1 WSB1 ANKRD42 LEF1 CRB1 ERG CSF2 SEL1L FKBP5 SLC8A2
PRPF31 NFKB2 HBA1 VDAC1 SBDS PLCD3 HCK CYP3A4 FOLR1 DOCK10 NOX1 MUC1 ACTN1 ABCC8 SUN2 EGFR DCTN1 THPO FGB FADS3 SP7 NEWENTRY CUL4B PRKD2 GDNF
HBG1 GLS2 DGKA YWHAZ METTL21A AHR BMP2 INS IKZF2 C4BPA CD1D NRAS MIR29A C4B STK24 AFG3L1P LOX CALD1 DYRK4 NPM1 KCNIP4 SPRR3 CDH1 CTBP1 CNDP2
JUN SLC25A31 HLCS SLC6A2 PDE4A B4GALT1 LGALS9 TNF REN TWF1 BMF PON1 EIF5A IGHE PAQR8 SLC2A4 ACSL1 CSF2RB IGF2BP2 PHLPP1 AKT3 CHKA ZFP36 PCA3 PFN1
TLR4 AAMP CBR3 NPRL3 TPM2 KCNA2 MAPK14 HDAC3 UCP3 EDNRA YWHAE PRMT1 NAA10 SCN5A SELL CITED4 SERPINB3 MCL1 GJD2 CARMIL1 CYP2E1 CRB2 JUP DICER1 C1QA
CXCR4 MEG3 PAFAH1B1 MIR93 SGK1 PTCH2 CDK9 SH3KBP1 CLU ATN1 TMSB15A KCNH1 SUMO2 ABL1 SLC8A1 PROS1 HTR2C TJP2 STAT3 PFKM GFER GJB2 ANKS1B TNMD PML
EIF4G1 SMAD7 PAQR7 INSR LDLR TRPC1 TP63 ALOX5 CDS1 MIR223 SENP6 SOD3 EIF4E FOXP3 HMBS TRIP10 PDCD6IP PLA2G5 NDEL1 TMPRSS15 SGK2 OLR1 CARD8 SCN4A CD80
CCN2 CERS6 MYO10 SRSF1 HCN4 AFP LST1 KIR2DS4 ALPP ABI1 CETP SLC25A6 PANK2 SULT2B1 HNF4A SLC44A2 GNE IMPDH2 PARG GSTM1 CYTH2 PPP3CB FCRLA ALPG MYL2
DEFB119 SIRT5 HSP90AA1 OPA1 CSTB SYNE1 MTOR MARK4 SLK DNAJB6 FSHR RCBTB2 PTHLH SV2B HSD3B2 SPTB CUL3 KIR2DS2 SP1 RCC1 RGS2 MXI1 RTN4 BCL11A MAPK8
QKI MEF2B SLC32A1 RARG HSPA1A FBXW10 CALCRL FXYD3 HTR4 FDX1 RAB5A CCND1 TMPRSS2 CD3E SLC16A1 CXADR VEGFA PLA2G2A ESR1 PDGFRB DEFB103B PAX7 TIA1 SNCAIP DDX17
GPRASP1 ADAR CXCL12 MITF YWHAB MEF2C TMSB15B PRKCD ELK1 NFASC NRP2 NRXN1 NRTN CCL15 PRKD1 PRSS1 GFOD3P CD28 WDR62 TNFSF10 GABRA2 MMP9 TLR5 RBP4 DOCK2
SPTBN2 MTCH1 IRF5 GSK3B BBS9 ABCG4 NCR3 KCNMB3 APOM POTED VIPR2 IL3 CCND3 PDGFB GAS2L2 MT1F DPYSL2 GC BLK KRAS CCNL1 RPGRIP1 CTNNB1 SKP1 ITPKA
KIT UMOD WASF3 SLC9A8 GPX2 NR1I2 HBA2 LIMK2 DGKD KCNJ2 WNK4 IDH2 MIR146B TRPM8 CYP3A7 RUNX1 PLN RPGRIP1L BIN1 EGLN3 TAFAZZIN ATP1A2 RCAN1 PRKCE TRIO
SLC2A3 IKBKB E2F3 LRRC8A VEGFB SULT1A1 CASP10 GAD2 PFKFB3 UGT1A1 ESR2 GP6 HNRNPM TACR1 RAB6A ARHGDIB TFEC PTMA LIG4 ARG2 ADCY8 ITSN1 AKT2 SPP1 IL32
HNRNPLL SLC6A3 GJC1 CD209 AKR1C3 LGI1 SLC12A2 GATA1 TSG101 HDAC2 EIF4A2 BACE1 FXN NEDD4L ATP2A1 STIM1 APP RBFOX1 RCAN2 ADCY2 CDKN2B-AS1 PA2G4 IL15 EPB41L2 CHAT
FBXO4 SLC25A24 ROCK1 RPGR KIF3A MAPK1 ATAD3B YWHAQ ESRRG DES ROR1 RET NPSR1 CDH23 DSG2 SPTA1 TUBG1

Set: isoforms
